Disease: cataract 38
Species: Caenorhabditis elegans
Database: Alliance of Genome Resources disease annotations
Description: A cataract that has material basis in homozygous mutation in the AGK gene on chromosome 7q34.
Identifier: DOID:0110245
Synonyms: AGK-related disorder; AGK-related disorders; CATARACT, AUTOSOMAL RECESSIVE CONGENITAL 5; CATC5; CTRCT38
Parent terms: is a autosomal recessive disease; is a cataract
Evidence codes: IEA electronic annotation

Associated genes (1):
- F52C9.3 (uncharacterized protein): implicated via orthology, IEA based on AGK (Hsa)
